relationships
Homo sapiens, Harmonizome dataset GeneRIF Biological Term Annotations

Set type: biological term
Association: gene-biological term associations from literature-supported statements describing functions of genes
Measurement: association by literature curation

Genes (177):
SCML2, ADAR, HLA-DRB1, HORMAD1, GNLY, CTNNB1, PON1, CYP17A1, SELENOM, IL17A, ERCC2, MAPT, GBA1, ACVR2B, P2RX7, FGF23, MSH2, TGM2, MAOA, FTO, PTGS1, VEGFA, BMP7, PSMB10, DRD2,
TERT, BGLAP, GRM3, CA9, APOE, SIRPA, KCNH2, CCR7, LEPR, COMT, CX3CL1, CDKN2A, ALPL, NPY2R, ACTA2, CDKN1C, LEP, APOO, AHCYL1, HSD3B2, PXN, CXCL8, NPPB, CXCL12, CHI3L1,
HTR2B, LMNA, HTR2A, HP, TOR1A, IFNGR1, ARMS2, FGF2, FCER2, PPARD, GNRHR, SLC11A1, SOD1, CALY, RAB27A, HIF1A, SULT1A3, SLC11A2, EGFR, GGT2P, ADIPOQ, TAC3, CD59, ERBB2, DUSP2,
TACR3, BCL2, IGF1, IL1B, TACC1, IGFBP1, IFNL3, OGA, IRF7, HSD3B1, ITGA2B, AGER, KISS1, GSTT1, PLET1, CD63, FCER1A, IDO2, UGT1A1, PPARGC1A, CFTR, IRS2, ABCG1, NAT1, SHC1,
ACE, SOST, PON3, SLC2A1, TWIST1, GSTM1, CORIN, LCT, ICAM1, CDH1, SERPINE1, EDN1, THPO, CD38, PTGS2, IL6, RAP1B, GABBR1, CYP19A1, NAT2, CD27, IFNG, CST3, CD22, HNF1B,
CYP2A6, MECP2, APP, NOTCH3, FCN2, TNFRSF11B, SLC6A4, MMP7, HMOX1, CALCA, A2M, ABCA4, POLG, UCHL1, RB1, AFP, ACTN3, LHCGR, NR1H4, SCNN1A, CD79B, SOD2, GHRL, F3, TSHR,
EPHX2, MKI67, DIO1, TP53, PTCH1, PCNA, ABCC2, SLC18A2, SHBG, ITGB3, HLA-DQB1, H19, ABCB1, CRP, NPY, CDC7, CLCN1, PSMD3, EEF1A1, FST, HFE, TLR2, ADD2, TNFAIP3, IL1A,
CAV1, C5
